Orthohantavirus sinnombreense: curated Gene Ontology annotations
Source: UniProt-GOA
Evidence codes: ISS sequence or structural similarity

host cell Golgi membrane (cellular component, GO:0044178)
- GP (Envelopment polyprotein): located in, ISS

host cell endoplasmic reticulum membrane (cellular component, GO:0044167)
- GP: located in, ISS

host cell mitochondrion (cellular component, GO:0033650)
- GP: located in, ISS

host cell surface (cellular component, GO:0044228)
- GP: located in, ISS

virion membrane (cellular component, GO:0055036)
- GP: located in, ISS
